serine import into mitochondrion
Mus musculus, Gene Ontology annotations

The process in which serine is transported from the cytosol into the mitochondrial matrix.

Identifier: GO:0140300
Parent terms: is a amino acid transmembrane transport; is a serine transport; is a import into the mitochondrion; is a carboxylic acid transmembrane transport
Aspect: biological process
Evidence codes: IBA biological aspect of ancestor; IEA electronic annotation; IMP mutant phenotype; ISO sequence orthology; ISS sequence or structural similarity

Genes annotated directly (3):
- Sfxn1 (sideroflexin 1): involved in, IMP PMID:35235340; ISS; IBA; IEA; 1 more
- Sfxn3 (sideroflexin 3): involved in, ISS; IBA; IEA; ISO
- Sfxn2 (sideroflexin 2): involved in, IBA
